Set: SRP14
Species: Homo sapiens
Database: Enrichr library huMAP
Set type: proteins that physically interact with the named protein or belong to its complex
Resource: http://proteincomplexes.org/

Genes (22):
HNRNPU, NAP1L1, RPL10, RPL10A, RPL11, RPL13, RPL14, RPL21, RPL27, RPL27A, RPL3, RPL30, RPL6, RPL7, RPLP2, RPS15A, RPS3A, RPS7, RPS8, RPS9, SRP9, YBX1
